Organism: Homo sapiens
Source: Enrichr library Virus-Host PPI P-HIPSTer 2020
Set type: human proteins that interact, or are predicted to interact, with a virus or viral protein
Resource: http://phipster.org/

Genes (16):
- STAT3 (signal transducer and activator of transcription 3)
- SFN (stratifin)
- YWHAB (tyrosine 3-monooxygenase/tryptophan 5-monooxygenase activation protein beta)
- YWHAQ (tyrosine 3-monooxygenase/tryptophan 5-monooxygenase activation protein theta)
- ELAVL1 (ELAV like RNA binding protein 1)
- YWHAZ (tyrosine 3-monooxygenase/tryptophan 5-monooxygenase activation protein zeta)
- SRC (SRC proto-oncogene, non-receptor tyrosine kinase)
- YWHAE (tyrosine 3-monooxygenase/tryptophan 5-monooxygenase activation protein epsilon)
- BRCA1 (BRCA1 DNA repair associated)
- APP (amyloid beta precursor protein)
- STAT1 (signal transducer and activator of transcription 1)
- FN1 (fibronectin 1)
- BAG3 (BAG cochaperone 3)
- YWHAH (tyrosine 3-monooxygenase/tryptophan 5-monooxygenase activation protein eta)
- GRB2 (growth factor receptor bound protein 2)
- YWHAG (tyrosine 3-monooxygenase/tryptophan 5-monooxygenase activation protein gamma)

Gene list: Human papillomavirus type 128 E6 (gene: E6)
